# podocyte differentiation

Organism: Xenopus tropicalis
Source: Gene Ontology annotations
Aspect: biological process
Evidence codes: IBA biological aspect of ancestor

The process in which a relatively unspecialized cell acquires specialized features of a glomerular visceral epithelial cell. A glomerular visceral epithelial cell is a specialized epithelial cell that contains 'feet' that interdigitate with the 'feet' of other glomerular epithelial cells.

Genes annotated directly (1):
- ptpro (protein tyrosine phosphatase, receptor type O): involved in, IBA

Further genes annotated to more specific terms (1):
- srgap2 (SLIT-ROBO Rho GTPase activating protein 2)

Identifier: GO:0072112
Synonyms: glomerular visceral epithelial cell differentiation
Parent terms: is a renal filtration cell differentiation; is a glomerular epithelial cell differentiation
Child terms with annotated genes: podocyte development (1)
